Organism: Homo sapiens
Source: ChEA3 tissue library, skin
Content: genes co-expressed with the factor in samples of this tissue

Co-expressed genes (300):
AC016739.2, CAPN12, DND1, RPL13AP3, LDLRAD2, EIF2S2P4, CMTM7, RP11-8J23.1, RP11-692M12.5, EIF2S2P2, RP11-51L5.2, RP11-96L14.7, RPL36A-HNRNPH2, NDUFS5, RPL12P10, RPL23AP59, RP3-507I15.1, SSX5, ANKRD19P, BAIAP3, RP11-324J13.1, RPL36AP39, MRPL20, C5orf63, BRICD5,
NDUFA1, MTND6P4, PIPSL, GALT, RPL10AP6, RPL12P19, ATG10, RP11-364L4.1, RPL12P2, CCDC74BP1, FAM110A, RPL10AP5, MIXL1, CHRNE, SNRPD1, CTD-2192J16.22, MTCO1P2, HNRNPA3P4, MXD3, P2RX5-TAX1BP3, CATSPERH, EIF2S2P5, OR2A25, HMGB1P5, RP11-22C11.1,
RP11-542C16.2, MTND6P3, BOLA2, ATP5F1EP2, P2RY11, CCDC107, SLIRP, RPS15AP40, RPS15AP1, QTGAL, PABPC3, CTC-479C5.12, NDUFB2, CD82, STX8, DDTL, SMIM2, RP11-277B15.1, UQCRQ, RPL5P22, LTO1, POLD4, NSRP1, RP5-1174J21.1, AC079776.4,
B3GNT4, BEGAIN, RPL12P12, RPS19P1, RP11-461G12.2, RPL23AP17, RP11-691N7.6, MTCO2P12, FRG1BP, SNRNP35, SMDT1, RPL36AP26, DGCR6, RPL21P122, RAD9A, HNRNPA3P6, LSMEM2, SLCO1A2, YIPF4, RBFOX3, CTD-2061E19.1, FOXH1, KNOP1, DLEC1, RPL13P,
MRNIP, RP11-255I10.1, EIF5B, MTND6P22, PDZD7, RPSAP1, AC004938.5, SH2D7, KAT7, AC068657.2, UQCR10, MRPL51, KRT3, NSUN5P2, ATP5F1E, KRT12, RPL12P35, RP11-382N13.1, SAA3P, ARPC5L, YBX1P2, RPSAP75, MTATP6P2, RP11-622O11.5, RP11-732A19.1,
RPL23AP95, RPL12P1, ANKS1B, RPL23AP38, SURF2, NDUFA3, RP11-217O12.1, NDUFS6, TBC1D3I, SCYL3, AC005086.2, COA8, KRT223P, MTND1P8, METTL21EP, FKBP2, LYPD2, NDUFA13, TMEM92, AC004953.1, RPL21P5, AC000367.1, MRPS16, THAP12P9, CH17-60O17.11,
IGHVII-44-2D, RPL12P42, RPL3P4, ARG2, MT-ND6, DLX4, RP11-543P15.1, AC011933.2, AC073657.1, EIF5AL1, PLD4, AC104076.2, TCEA1P2, AAMDC, METTL2A, RPL23AP57, AC012454.4, CTB-63M22.1, SNRPG, MED19, DHRS7B, GTF2H5, MTND5P11, CNPY2, LRMDA,
PSMB6, MRPL33, AL691477.1, RP11-435I10.4, RPL36AL, RP11-570L14.1, WDR73, SLC12A8, MSRB2, AL354828.2, ATP6V0E1, POMT2, RP4-570O12.2, RP11-566H16.1, ATP5MK, GP1BB, AC069542.1, RP11-10G12.1, GJD2, EYA1, RPL30P14, KIAA1210, RP11-345J4.5, MPI, COPS9,
CD72, RP11-10G12.2, AC093826.1, AC006509.7, DALRD3, KRT76, PET100, RP11-50D9.1, ABHD11, AC007347.1, CTC-260F20.3, ATAD3C, AC079922.2, RP3-477M7.5, RP11-730A19.7, MGC2752, NKX6-2, CEACAM7, CTB-159G17.3, TREH, ATP5IF1, GS1-393G12.13, SERF1B, ZNF544, AP000281.1,
NTF4, MYL6P1, IGHVII-44-3, HNRNPA1P3, RP11-492D6.3, PRRT2, RP11-407N8.4, RPSAP17, AC129778.2, AC090154.1, THTPA, HSP90AB2P, ATP5MG, STAG3L2, DOC2A, RP11-563H6.1, TXNL4A, GS1-466O4.5, COX5A, ORMDL2, RPL23AP14, PSCA, CTB-159G17.4, ING2, NSRP1P1,
FAM161B, RPL12P13, RPL5P9, GS1-466O4.3, ASCL2, ARL5C, RP11-551L14.4, IFITM10, RP11-34P1.2, RP3-499B10.3, IGHVIII-47-1, RP6-14C6.3, CTD-3093M3.1, LA16C-2F2.5, CELA2A, HYPK, PBDC1, SERF1A, CTC-281M20.3, RP1-37E16.12, RP11-856M7.7, RP11-5C23.4, NEXN, CRYGGP, RP11-453N3.7,
IFI27L2, MRPL21, RP11-475F14.1, RP11-32D4.1, RP11-147B8.2, PPM1K, RP11-370P15.1, DBET, RP11-536C10.17, AC010518.2, RP5-1021I20.7, RP11-726G23.8, IGHD3OR15-3A, IGHD3OR15-3B, RP11-1118M6.2, IGHVIII-26-1, GU182343.7, GU182338.2, CTD-3216D2.4, AC010518.3, RP11-395E19.5, IGHVIII-67-3, AC005042.1, AC006499.9, AC008622.1

Transcription factor: ZNF3 (zinc finger protein 3)
